# negative regulation of phosphatase activity (GO:0010923)

Organism: Mus musculus
Source: miEAA, GO Annotations indirect mature

microRNAs (7):
mmu-miR-1192, mmu-miR-203-3p, mmu-miR-26a-5p, mmu-miR-297a-5p, mmu-miR-425-5p, mmu-miR-495-3p, mmu-miR-541-5p
